microRNA set: E2f2
Species: Mus musculus
Database: miEAA, TransmiR Transcription factors precursor

microRNAs (1):
- mmu-let-7a-1
